Gene set: Oxymetazoline
Species: Homo sapiens
Database: Harmonizome dataset CTD Gene-Chemical Interactions
Link: http://ctdbase.org/detail.go?type=chem&acc=D010109
Set type: chemical
Association: gene-chemical associations by manual literature curation
Measurement: association by literature curation

Genes (8):
- SLC22A2 (solute carrier family 22 member 2)
- ADRA1B (adrenoceptor alpha 1B)
- ADRA2A (adrenoceptor alpha 2A)
- CYP2C19 (cytochrome P450 family 2 subfamily C member 19)
- ADRA2C (adrenoceptor alpha 2C)
- ADRA1A (adrenoceptor alpha 1A)
- ADRA1D (adrenoceptor alpha 1D)
- ADRA2B (adrenoceptor alpha 2B)
